Organism: Homo sapiens
Source: Harmonizome dataset Phosphosite Textmining Biological Term Annotations
Set type: biological term
Association: protein-biological term associations by occurrence of biological term in abstracts of publications describing phosphosite on protein
Measurement: association by text-mining

Genes (662):
AATF, ABL1, ABL2, ACACA, ACIN1, ACLY, ACO1, ACP1, ADAM17, ADAM22, ADD1, AFAP1L2, AFDN, AGAP2, AGTR1, AKT1, AKT1S1, AKT2, AKT3, ALK, ALYREF, AMOTL2, ANP32A, ANXA2, APC,
APIP, APP, AQP5, AR, ARHGAP12, ARHGAP31, ARHGAP42, ARHGAP5, ARHGEF2, ARHGEF7, ASIC1, ATF1, ATF2, ATM, ATR, AURKA, AURKB, AXIN1, BAD, BAG3, BANP, BCAR1, BCL10, BCL2, BCR,
BEX1, BIK, BIRC5, BLK, BLNK, BLVRA, BMI1, BMPR1A, BMPR2, BMX, BRAF, BRCA1, BRCA2, BTG1, BTG2, BTK, CA9, CAD, CAMK2A, CAMK2G, CAMK4, CARD11, CASP8, CASP9, CAV1,
CAV2, CBL, CBX3, CCDC88A, CCND1, CCND2, CCNE1, CCT2, CD163L1, CD19, CD226, CD3E, CD4, CD79A, CD84, CDC25A, CDC25B, CDC25C, CDC37, CDC5L, CDC7, CDCA5, CDCP1, CDH5, CDK1,
CDK10, CDK2, CDK5, CDK7, CDKN1A, CDKN1B, CDKN1C, CDKN2A, CDX2, CEACAM1, CEBPA, CEBPB, CENPA, CETN2, CFL1, CFTR, CHEK1, CHEK2, CHKA, CHUK, CIB1, CITED2, CIZ1, CKAP4, CLSPN,
COPS6, CORO1C, CREB1, CREBBP, CRK, CRKL, CRTC2, CRYAB, CSF1R, CSF2RB, CSF3R, CSNK1E, CSPG4, CTBP1, CTCF, CTNNB1, CTNND1, CTNND2, CTTN, CUL5, CUX1, DAB2, DACT1, DAP3, DAPK1,
DDIT3, DDX5, DES, DGKA, DISC1, DIXDC1, DLG1, DNM1L, DOCK1, DOCK7, DOK1, DPM1, DUSP1, DYRK1A, E2F1, EEF1A1, EGFR, EIF2AK2, EIF2AK3, EIF2S1, EIF3H, EIF4B, EIF4E, EIF4EBP1, EIF5,
ELAVL1, ELF4, ELK1, ELK3, ELK4, ENOX2, EP300, EPHA3, EPHA4, EPHA5, EPOR, ERBB2, ERBB3, ERBB4, ERF, ESPL1, ESR1, ESR2, ETS1, ETS2, EZH2, EZR, FADD, FBXO5, FBXW7,
FCRL6, FEN1, FER, FGF2, FGFR1, FGFR2, FHIT, FLII, FLNA, FLT1, FLT3, FLT4, FOS, FOSL1, FOXA2, FOXM1, FOXO1, FOXO3, FOXO4, FOXP3, FRS2, FSCN1, FTH1, FYN, GAB1,
GAB2, GADD45GIP1, GATA1, GATA4, GIT1, GJA1, GLI1, GPSM2, GRB14, GRB2, GRB7, GSK3A, GSK3B, GTF2I, GYS1, H2AX, H3-3A, H3C1, HAND1, HAS2, HAVCR2, HDAC4, HDAC5, HDAC7, HDAC8,
HDAC9, HDGF, HHEX, HIF1A, HIPK2, HNRNPC, HOXB7, HRAS, HSF1, HSP90AA1, HSP90AB1, HSPA1A, HSPB1, ID2, ID3, IFI16, IFNGR1, IGF1R, IGF2BP1, IGF2BP3, IGFBP1, IGFBP3, IKBKB, IKBKG, IL13RA1,
IL21R, IL2RB, IL4R, IL6ST, IL7R, IL9R, ILK, ING1, INSR, IRAK1, IRF2, IRF3, IRF8, IRS1, ITGB1, ITGB2, ITGB3BP, ITGB4, ITPR1, JAK1, JAK2, JUN, JUNB, KCNJ2, KCNN4,
KDR, KHDRBS1, KHSRP, KIF11, KIT, KLF10, KLF4, KLF5, KPNA2, KRT17, KRT8, KSR1, LAMTOR5, LAT, LATS1, LATS2, LCK, LCP1, LCP2, LDHA, LDLRAP1, LIG1, LIMK1, LIMK2, LPP,
LRP1, LRP6, LYN, MACROH2A1, MAP1B, MAP2K1, MAP2K2, MAP2K3, MAP2K4, MAP2K5, MAP2K6, MAP3K2, MAP3K3, MAP3K5, MAP4K1, MAPK1, MAPK11, MAPK14, MAPK3, MAPK7, MAPK8, MAPK9, MAPKAP1, MAPKAPK2, MAPKAPK5,
MAPRE2, MARCKS, MARK3, MBP, MC1R, MCL1, MCM3, MCM3AP, MCM7, MCTS1, MDM2, MECOM, MECP2, MED1, MEF2A, MEF2C, MEF2D, MEGF10, MET, MFN2, MITF, MKNK1, MMP14, MOB1A, MOB1B,
MPL, MRTFA, MSX2, MTOR, MUC1, MXD1, MYB, MYC, MYCN, MYD88, MYOCD, MYOD1, NANOG, NBN, NCOA2, NCOA3, NDE1, NDEL1, NDRG1, NDRG2, NEUROG2, NF1, NF2, NFAT5, NFATC2,
NFE2, NFKBIA, NFKBIB, NGEF, NKX3-1, NOS1, NOS2, NOS3, NOTCH1, NOX4, NPM1, NPR2, NR1I2, NR2C1, NR4A1, NTRK1, NTRK2, NTRK3, NUAK1, NUMB, NUTM1, OCLN, OLIG2, OPTN, OSMR,
PA2G4, PAG1, PAK1, PAK2, PAK4, PARP10, PAX3, PBK, PCNA, PDCD4, PDGFRA, PDGFRB, PDHA1, PDK1, PDLIM4, PDPK1, PEA15, PEAK1, PECAM1, PELP1, PFKFB3, PGAM1, PGR, PGRMC1, PHF20,
PIK3C2A, PIK3R1, PIKFYVE, PIM1, PIMREG, PIN1, PITPNB, PITX2, PKD1, PKD2, PKM, PLA2G4A, PLCB1, PLCB3, PLCG1, PLD2, PLK1, PLSCR1, PML, PNCK, POLDIP3, POLR2A, POU3F2, POU5F1, PPARG,
PPP1CA, PPP1R12A, PPP1R13L, PPP1R14A, PPP1R1C, PPP2CA, PPP2R5C, PRDX1, PREX1, PRKAA1, PRKAA2, PRKACA, PRKCA, PRKCB, PRKCD, PRKCE, PRKCI, PRKCQ, PRKCZ, PRKD1, PRKD2, PRKRA, PRL, PRLR, PSEN1,
PTEN, PTK2, PTK2B, PTMA, PTPN11, PTPN6, PTPRA, PTPRC, PTPRJ, PTTG2, PXN, RAC1, RACK1, RAD17, RAD51, RAF1, RALA, RALB, RAP1B, RAP1GAP, RAPGEF1, RARA, RASSF1, RB1, RBL1,
RBL2, RBM17, RCC1, RELA, RET, RGCC, RHEB, RICTOR, RIGI, RMDN3, RNF7, RPA2, RPS6, RPS6KA1, RPS6KA3, RPS6KA5, RPS6KA6, RPS6KB1, RPTOR, RRN3, RTKN, RUFY1, RUNX1, RUNX2, RUNX3,
RXRA, SDC4, SERPINA1, SERPINF1, SFN, SFPQ, SGK1, SH2B3, SH3GL1, SH3PXD2A, SHC1, SHC3, SIAH2, SIRPA, SIRT1, SIRT2, SLC9A1, SLC9A3, SMAD1, SMAD2, SMAD3, SMAD5, SMAD9, SMARCAL1, SMC1A,
SMYD2, SMYD3, SNAI1, SORBS3, SOX2, SOX9, SP1, SPHK1, SPHK2, SPI1, SPIN1, SPN, SPRY2, SQSTM1, SRC, SRCIN1, SREBF1, SRF, SRSF1, SSTR2, SSTR5, STAT1, STAT2, STAT3, STAT4,
STAT5A, STAT5B, STAT6, STK11, STK3, STK4, STMN1, SYK, SYN1, TAGLN, TBX21, TCF7L2, TERF1, TERF2, TERT, TFEB, TGFBR2, TIAM1, TJP1, TLR4, TLR5, TNIK, TNK2, TNKS, TOB1,
TOB2, TOM1L1, TOP2A, TP53, TP63, TP73, TRIM28, TRIP6, TRPC3, TRPC6, TSC2, TTK, UBE2A, UHRF1, USF1, VASP, VAV1, VAV3, VCP, VIL1, VIM, VRK1, WAS, WASF1, WASL,
WBP2, WDR77, WNK1, WWC1, WWTR1, XRCC1, YAP1, YBX1, YES1, YY1, ZAP70, ZBTB4

Gene set: proliferation
